Organism: Mus musculus
Source: Alliance of Genome Resources disease annotations
Evidence codes: IEA electronic annotation; TAS traceable author statement

Associated genes (1):
- Echs1 (enoyl Coenzyme A hydratase, short chain, 1, mitochondrial): implicated, TAS PMID:38915588 | implicated via orthology, IEA based on ECHS1 (Hsa), Echs1 (Dme)

Disease: mitochondrial short-chain enoyl-CoA hydratase 1 deficiency
A mitochondrial metabolism disease characterized by a spectrum of phenotypes including delayed psychomotor development, neurodegeneration, increased lactic acid, brain lesions in the basal ganglia, and dystonia that has material basis in homozygous or compound heterozygous mutation in the ECHS1 gene on chromosome 10q26.3.
Identifier: DOID:0070540
Synonyms: ECHS1D; ECHS1-RELATED CONDITION; ECHS1-RELATED DISORDERS
Parent terms: is a autosomal recessive disease; is a lipid metabolism disorder; is a Leigh disease; is a amino acid metabolic disorder
